# glycine biosynthetic process

Organism: Gallus gallus
Source: Gene Ontology annotations
Aspect: biological process
Evidence codes: IBA biological aspect of ancestor; IEA electronic annotation

The chemical reactions and pathways resulting in the formation of glycine, aminoethanoic acid.

Genes annotated directly (4):
- SHMT1 (serine hydroxymethyltransferase 1): involved in, IEA; IBA
- LOC101747660 (uncharacterized LOC101747660): involved in, IBA
- AGXT (alanine-glyoxylate aminotransferase): involved in, IBA; IEA
- AGXT2 (alanine--glyoxylate aminotransferase 2): involved in, IEA

Identifier: GO:0006545
Synonyms: glycine anabolism; glycine biosynthesis; glycine formation; glycine synthesis
Parent terms: is a glycine metabolic process; is a serine family amino acid biosynthetic process; is a proteinogenic amino acid biosynthetic process
